long-day photoperiodism
Rattus norvegicus, Gene Ontology annotations

Any process that results in a change in state or activity of an organism (in terms of movement, secretion, enzyme production, gene expression, etc.) as a result of detection of, or exposure to, a day length that exceeds a particular duration known as the 'critical day length'. The critical day length varies between species. Although the term long-day is used, most species actually respond to the duration of the night, so that the response will occur when a period of darkness falls short of the number of hours defined by 24 hours minus the critical day length.

Identifier: GO:0048571
Synonyms: response to long-day; response to short-night; short-night photoperiodism
Parent terms: is a photoperiodism
Aspect: biological process
Evidence codes: IEP expression pattern

Genes annotated directly (1):
- Agrp (agouti related neuropeptide): involved in, IEP PMID:19490367
